Gene set: NCI-H2030
Species: Homo sapiens
Database: Enrichr library DepMap WG CRISPR Screens Broad CellLines 2019
Set type: genes whose CRISPR knockout reduces the fitness of a cancer cell line
Resource: https://depmap.org/

Genes (322):
ATP1B3, RDM1, DERL2, GGNBP2, STT3B, NFE2L2, CTBP2, ERBB2, ERP44, MAFG, FANCF, SMURF2, FDX1, VPS16, COG6, CCDC144NL, KDSR, FOXN1, ILK, CCNL2, LCE1E, LINC02875, FCGR1BP, SLC35B2, TRIT1,
KRT31, MRPL24, COX19, EXOC2, SYNCRIP, RBM4, DDRGK1, TBC1D16, SMARCA5, HS6ST1, KLF7, FOSL2, TIGD1, DOLPP1, HOXD11, UNC119, CDK4, DPM1, NME5, TMEM105, PSMD9, SPAG5, BAIAP2, FADD, SLC16A5,
NDUFB3, STRA13, TRIM49C, UXS1, TGFBRAP1, C3orf38, RNASEH2B, PPME1, GABPB2, ACTG1, ADNP, GSDMB, NPIPA5, IWS1, CD2BP2, RRAGA, OR1E2, SLC20A1, H2BC3, GOLGA8N, MOK, RFWD3, ASCC3, AAAS, KRT6A,
PCDHA4, TAF3, TTF1, UBIAD1, REXO2, YTHDF2, SLCO4A1, ASPSCR1, CCNC, LOC100653515, LCMT1, MIMS1, UBE2E3, CENPP, LRRC3C, PGBDF, RNASEH2A, CCL16, PLEKHN1, KIF2C, BRAT1, CCDC78, OR2A1, COX11, MLX,
SHLD1, MRPL51, CCDC51, FLOT1, WWTR1, TMEM240, KIF18B, PDS5A, SLC38A10, ICMT, BBLN, RAPGEF1, PRAMEF17, MXRA7, NSUN4, ZC3H13, LIMS1, KRT16, WBP1L, CSH2, NSRP1, SPTSSA, FSCN2, CNTNAP1, UAP1,
DPY30, VCL, ENGASE, H2BC21, SLC35G6, PKN2, GGT1, TBL1XR1, CHD1, DLG5, CTU1, BECN1, VPS72, MRPL37, PIGO, ABT1, RAB10, UBE2T, XYLT2, PCGF2, MEX3A, KRT17, PYCR1, LEMD2, PSAT1,
EGLN1, ESPN, DMKN, SLX9, RANBP3, MAPKAP1, TTLL11, ACSL3, RPUSD3, TEAD1, TRMT6, FBXO47, OBP2A, SUCO, H2BC18, UVRAG, NKX2-5, GAS2L2, SYVN1, ALG5, ACACA, OR4N2, FAM229A, STN1, GET4,
WASHC3, MED24, OGFR, GPR179, RRAGC, TEPSIN, MSRB1, GPI, HAPLN2, ITGB5, LSM10, OGDH, CTDNEP1, ESCO2, ALG8, LMTK1, CACNB1, ERCC4, KRTAP10-11, MARK2, ELMO2, DDX19B, GUCA2A, TM2D2, TUBD1,
TAF13, FEM1A, KRAS, BAZ1B, CAMLG, GOLGA6L6, UBE2S, PGAP3, ACLY, TGIF1, CDS2, CEP55, SETD1B, PRODH2, CERCAM, BPTF, ASF1A, SLC38A2, LURAP1, SLC3A2, LGALS3BP, CLK2, ATIC, KRTAP10-9, CARM1,
ABCG1, UBE2J2, PI4KB, SMG8, ATMIN, ZNF133, VPS54, ADAR, TBC1D29P, PROCA1, UBE2G2, SP2, NUP58, TMEM97, MIGA2, SNRPB2, CYB5R4, GPAT2, CNOT11, DMRTA2, ATRN, KPNA6, MSL1, CERT1, COG5,
HEATR3, MIB1, RHOA, TSSK3, GLRX3, PAK2, CCDC137, SLC31A1, MRPL1, ARL5C, DAXX, HNF1B, HMBS, ELP4, MGAT1, NAGLU, EAPP, ITGAV, GAD1, ODR4, SLC39A10, HNRNPA1L2, ARPC2, PDCL, DPPA2,
RBFOX3, FASN, TMEM165, SGO2, FABP5, COQ5, HDAC4, ARHGEF7, CDRT15P3, PXN, OXLD1, ZPBP2, ACOT12, RMND5A, TSPOAP1, TBP, FAAP100, PTAR1, TAPT1, UFSP2, BRIP1, EAF1, LAMTOR1, AHCYL1, LASP1,
TRAF2, KPNA2, ARMC5, COX10, SLC9D1, CHLSN, VPS45, UBE2C, LIG3, CPAP, COMMD8, FOXL2, CCND3, NSD1, SP3, MRM2, BRD2, PIGV, COG7, MRPS2, IFNLR1, NRDC
